# Bradyopsia

Organism: Homo sapiens
Source: Enrichr library Jensen DISEASES
Set type: genes associated with a disease
Resource: http://diseases.jensenlab.org/

Genes (9):
PRPH2, KCNV2, RGS9, CRX, GNB5, GUCY2D, CRB1, CDHR1, RDH5
